Organism: Homo sapiens
Source: miEAA, GO Annotations indirect mature

microRNAs (73):
hsa-miR-122-5p, hsa-miR-30c-5p, hsa-miR-382-5p, hsa-miR-640, hsa-miR-6836-5p, hsa-miR-128-3p, hsa-miR-6757-5p, hsa-miR-1909-3p, hsa-miR-888-5p, hsa-let-7b-3p, hsa-miR-1914-5p, hsa-miR-26a-1-3p, hsa-miR-186-3p, hsa-let-7c-5p, hsa-miR-106b-5p, hsa-miR-6124, hsa-miR-6722-3p, hsa-miR-378a-5p, hsa-miR-30b-5p, hsa-miR-132-3p, hsa-miR-26b-5p, hsa-miR-196a-5p, hsa-miR-498-5p, hsa-miR-34a-5p, hsa-miR-7107-5p,
hsa-let-7g-5p, hsa-miR-375-3p, hsa-miR-30d-5p, hsa-miR-106a-5p, hsa-miR-885-5p, hsa-miR-155-5p, hsa-miR-374a-5p, hsa-miR-562, hsa-miR-5011-3p, hsa-miR-6778-3p, hsa-miR-146a-5p, hsa-let-7a-5p, hsa-miR-4518, hsa-miR-3680-3p, hsa-miR-224-5p, hsa-miR-651-3p, hsa-miR-6889-3p, hsa-miR-4282, hsa-miR-150-5p, hsa-miR-6848-3p, hsa-miR-5700, hsa-miR-6821-3p, hsa-miR-221-3p, hsa-miR-138-5p, hsa-miR-6132,
hsa-miR-6076, hsa-miR-484, hsa-miR-6793-3p, hsa-miR-192-5p, hsa-miR-30a-5p, hsa-miR-30e-5p, hsa-miR-4452, hsa-miR-363-3p, hsa-miR-6790-3p, hsa-miR-1234-3p, hsa-miR-6843-3p, hsa-miR-1224-3p, hsa-miR-548n, hsa-miR-2392, hsa-miR-1976, hsa-miR-421, hsa-miR-6797-3p, hsa-miR-140-3p, hsa-miR-215-5p, hsa-miR-98-5p, hsa-miR-4666b, hsa-miR-582-5p, hsa-miR-1193

microRNA set: cellular response to staurosporine (GO:0072734)
